Organism: Mus musculus
Source: Gene Ontology annotations
Aspect: biological process
Evidence codes: IMP mutant phenotype

Genes annotated directly (2):
- Ubb (ubiquitin B): acts upstream of or within, IMP PMID:18299572
- Nhlh2 (nescient helix loop helix 2): acts upstream of or within positive effect, IMP PMID:23785158

Further genes annotated to more specific terms (7):
- Plxna1 (plexin A1)
- Sema3a (sema domain, immunoglobulin domain (Ig), short basic domain, secreted, (semaphorin) 3A)
- Ndnf (neuron-derived neurotrophic factor)
- Nrp1 (neuropilin 1)
- Plxna3 (plexin A3)
- Nrp2 (neuropilin 2)
- Sema3e (sema domain, immunoglobulin domain (Ig), short basic domain, secreted, (semaphorin) 3E)

GO term: hypothalamus gonadotrophin-releasing hormone neuron development
The process whose specific outcome is the progression of a hypothalamus gonadotrophin-releasing hormone neuron over time, from initial commitment of its fate, to the fully functional differentiated cell.
Identifier: GO:0021888
Parent terms: is a forebrain neuron development; part of hypothalamus gonadotrophin-releasing hormone neuron differentiation
Child terms with annotated genes: gonadotrophin-releasing hormone neuronal migration to the hypothalamus (7)
